Organism: Candida albicans SC5314
Source: Gene Ontology annotations
Aspect: biological process
Evidence codes: IBA biological aspect of ancestor; IMP mutant phenotype

Genes annotated directly (1):
- GIG1 (Gig1p): acts upstream of or within, IMP PMID:20675577 | involved in, IBA

Further genes annotated to more specific terms (4):
- AGM1 (phosphoacetylglucosamine mutase)
- DAC1 (Dac1p)
- HXK1 (hexokinase 1)
- NAG1 (Nag1p)

GO term: N-acetylglucosamine metabolic process
The chemical reactions and pathways involving N-acetylglucosamine. The D isomer is a common structural unit of glycoproteins in plants, bacteria and animals; it is often the terminal sugar of an oligosaccharide group of a glycoprotein.
Identifier: GO:0006044
Synonyms: N-acetylglucosamine metabolism
Parent terms: is a amino sugar metabolic process
Child terms with annotated genes: N-acetylglucosamine biosynthetic process (1); N-acetylglucosamine catabolic process (3)
